Set: microtubule polymerization (GO:0046785)
Species: Saccharomyces cerevisiae
Database: YeastEnrichr library GO Biological Process 2018
Set type: genes annotated to a Gene Ontology biological process

Genes (19):
- BIM1 (microtubule-binding protein BIM1)
- CDC31 (centrin)
- CNM67 (Cnm67p)
- IRC15 (Irc15p)
- KIP2 (Kip2p)
- NDC80 (kinetochore-associated Ndc80 complex subunit NDC80)
- NUF2 (kinetochore-associated Ndc80 complex subunit NUF2)
- SPC105 (kinetochore-microtubule binding complex subunit SPC105)
- SPC110 (Spc110p)
- SPC24 (kinetochore-associated Ndc80 complex subunit SPC24)
- SPC25 (kinetochore-associated Ndc80 complex subunit SPC25)
- SPC29 (Spc29p)
- SPC42 (Spc42p)
- SPC72 (gamma-tubulin complex subunit SPC72)
- SPC97 (gamma-tubulin-complex subunit SPC97)
- SPC98 (Spc98p)
- STU1 (Stu1p)
- STU2 (Stu2p)
- TUB4 (gamma-tubulin)
